# Pyruvate metabolism

Organism: Danio rerio
Source: FishEnrichr library KEGG 2019
Set type: genes taking part in a curated pathway

Genes (45):
- acaca (acetyl-CoA carboxylase alpha)
- acacb (acetyl-CoA carboxylase beta)
- acat1 (acetyl-CoA acetyltransferase 1)
- acat2 (acetyl-CoA acetyltransferase 2)
- acot12 (acyl-CoA thioesterase 12)
- acss1 (acyl-CoA synthetase short chain family member 1)
- acss2 (acyl-CoA synthetase short chain family member 2)
- acss2l (acyl-CoA synthetase short chain family member 2 like)
- acyp1 (acylphosphatase 1, erythrocyte (common) type)
- aldh16a1 (aldehyde dehydrogenase 16 family, member A1)
- aldh2.1 (aldehyde dehydrogenase 2 family member, tandem duplicate 1)
- aldh2.2 (aldehyde dehydrogenase 2 family member, tandem duplicate 2)
- aldh3a1 (aldehyde dehydrogenase 3 family, member A1)
- aldh3a2a (aldehyde dehydrogenase 3 family, member A2a)
- aldh3a2b (aldehyde dehydrogenase 3 family, member A2b)
- aldh7a1 (aldehyde dehydrogenase 7 family, member A1)
- aldh9a1a.1 (aldehyde dehydrogenase 9 family, member A1a, tandem duplicate 1)
- aldh9a1b (aldehyde dehydrogenase 9 family, member A1b)
- dlat (dihydrolipoamide S-acetyltransferase (E2 component of pyruvate dehydrogenase complex))
- dldh (dihydrolipoamide dehydrogenase)
- fh (fumarate hydratase)
- glo1 (glyoxalase 1)
- grhpra (glyoxylate and hydroxypyruvate reductase a)
- grhprb (glyoxylate and hydroxypyruvate reductase b)
- hagh (hydroxyacylglutathione hydrolase)
- ldha (lactate dehydrogenase A4)
- ldhba (lactate dehydrogenase Ba)
- ldhbb (lactate dehydrogenase Bb)
- ldhd (lactate dehydrogenase D)
- mdh1aa (malate dehydrogenase 1Aa, NAD (soluble))
- mdh1ab (malate dehydrogenase 1Ab, NAD (soluble))
- mdh2 (malate dehydrogenase 2, NAD (mitochondrial))
- me1 (malic enzyme 1, NADP(+)-dependent, cytosolic)
- me2 (malic enzyme 2, NAD(+)-dependent, mitochondrial)
- me3 (malic enzyme 3, NADP(+)-dependent, mitochondrial)
- pck1 (phosphoenolpyruvate carboxykinase 1 (soluble))
- pck2 (phosphoenolpyruvate carboxykinase 2 (mitochondrial))
- pcxa (pyruvate carboxylase a)
- pcxb (pyruvate carboxylase b)
- pdha1a (pyruvate dehydrogenase E1 subunit alpha 1a)
- pdha1b (pyruvate dehydrogenase E1 subunit alpha 1b)
- pdhb (pyruvate dehydrogenase E1 subunit beta)
- pklr (pyruvate kinase L/R)
- pkma (pyruvate kinase M1/2a)
- pkmb (pyruvate kinase M1/2b)
